Organism: Homo sapiens
Source: Harmonizome dataset GO Molecular Function Annotations 2023
Set type: molecular function
Association: gene-molecular function associations from curated gene annotations
Measurement: association by literature curation

Genes (1):
NNT

Gene list: NAD(P)+ transhydrogenase (B-specific) activity
Catalysis of the reaction: NADPH + H+ + NAD+ = NADP+ + NADH + H+, driving the transfer of a solute or solutes from one side of a membrane to the other. In the course of the reaction (left to right) one H atom is transferred from inside the cell to outside. The reaction is B-specific (i.e. the pro-S hydrogen is transferred from the 4-position of reduced nicotinamide cofactor) with respect to both NAD+ and NADP+. (Gene Ontology, GO_0003957)
Link: http://amigo.geneontology.org/amigo/term/GO:0003957
